Xanthomonas sp. T22: curated Gene Ontology annotations
Source: UniProt-GOA
Evidence codes: EXP inferred from experiment

extracellular region (cellular component, GO:0005576)
- Q60106 (Xanthomonalisin): located in, EXP PMID:8902622
